Organism: Danio rerio
Source: FishEnrichr library GO Biological Process 2018
Set type: genes annotated to a Gene Ontology biological process

Genes (33):
aktip, ankrd27, arl1, bloc1s1, bloc1s3, chmp1a, chmp1b, chmp2ba, chmp2bb, cltcl1, dop1b, fhip1b, hook1, klhl20, nsg2, pik3r4, plekhj1, rab11fip4a, rab11fip4b, rab13, rab14, rab14l, rab35a, rab35b, rab9a,
rab9b, rgp1, scrib, si:ch211-193c2, si:ch73-111k22, si:dkey-13a21, si:dkey-76b14, vps16

Gene list: zgc:153733
